# sclerosteosis

Organism: Homo sapiens
Source: GenCC gene-disease validity submissions

Genes (2):
- LRP4 (LDL receptor related protein 4): supportive (autosomal recessive, Orphanet) PMID:21471202
- SOST (sclerostin): supportive (autosomal recessive, Orphanet) PMID:20301406

Identifier: MONDO:0017838
